Organism: Homo sapiens
Source: Enrichr library Azimuth Cell Types 2021
Set type: marker genes of a cell type
Resource: https://azimuth.hubmapconsortium.org/

Genes (10):
ARSJ, CAMK2D, CHN2, DNAH6, FSTL4, LRRK1, PCDH7, PDE1C, PRUNE2, TMSB10

Gene set: Layer 5 Glutamatergic Neuron, Intratelencephalon-Projecting 2 CL0000679
